Organism: Mus musculus
Source: singleCellBase
Tissue: Cerebella

Markers, PMID 30220501 (1):
Tlx3

Cell type: Midbrain clusters, Cerebella
Papers: A Single-Cell Transcriptional Atlas of the Developing Murine Cerebellum
